Simian virus 12 strain wt100: curated Gene Ontology annotations
Source: UniProt-GOA
Evidence codes: ISS sequence or structural similarity

host cell nucleus (cellular component, GO:0042025)
- Q3L6L4 (Small t antigen): located in, ISS
- Q1W5X1 (Major capsid protein VP1): located in, ISS
- Q3L6L5 (Large T antigen): located in, ISS

3'-5' DNA helicase activity (molecular function, GO:0043138)
- Q3L6L5: enables, ISS

ATP hydrolysis activity (molecular function, GO:0016887)
- Q3L6L5: enables, ISS
